cellular response to cadmium ion
Candida parapsilosis CDC317, Gene Ontology annotations

Any process that results in a change in state or activity of a cell (in terms of movement, secretion, enzyme production, gene expression, etc.) as a result of a cadmium (Cd) ion stimulus.

Identifier: GO:0071276
Synonyms: cellular response to cadmium
Parent terms: is a response to cadmium ion; is a cellular response to metal ion
Child terms with annotated genes: cellular detoxification of cadmium ion (3)
Aspect: biological process
Evidence codes: IEA electronic annotation

Genes annotated directly (2):
- ADE12 (adenylosuccinate synthase): acts upstream of or within, IEA
- GSH2 (glutathione synthase): acts upstream of or within, IEA

Further genes annotated to more specific terms (2):
CPAR2_212100, YCF1
